Cell type: Plasma cell, Breast, Breast Cancer
Species: Homo sapiens
Database: CellMarker 2.0
Cell Ontology: CL:0000786
Papers: Dissociation of solid tumor tissues with cold active protease for single-cell RNA-seq minimizes conserved collagenase-associated stress responses. Genome biology 2019 (PMID 31623682) | Single-cell RNA sequencing reveals cell heterogeneity and transcriptome profile of breast cancer lymph node metastasis. Oncogenesis 2021 (PMID 34611125)
Tissue: Breast
Condition: Breast Cancer

Marker genes (10):
- CD79A (CD79a molecule): experiment (PMID 31623682, 34611125)
- IGHG4 (immunoglobulin heavy constant gamma 4 (G4m marker)): experiment (PMID 34611125)
- IGHG1 (immunoglobulin heavy constant gamma 1 (G1m marker)): experiment (PMID 31623682)
- JCHAIN (joining chain of multimeric IgA and IgM): experiment (PMID 34611125)
- IGKC (immunoglobulin kappa constant): experiment (PMID 31623682)
- SDC1 (syndecan 1): experiment (PMID 31623682)
- IGHG2 (immunoglobulin heavy constant gamma 2 (G2m marker)): experiment (PMID 31623682)
- VIM (vimentin): experiment (PMID 31623682)
- PTPRC (protein tyrosine phosphatase receptor type C): experiment (PMID 31623682)
- LAPTM5 (lysosomal protein transmembrane 5): experiment (PMID 31623682)
